Organism: Saccharomyces cerevisiae S288C
Source: Gene Ontology annotations
Aspect: biological process
Evidence codes: IEA electronic annotation

Genes annotated directly: involved in, IEA (4):
HXT1, HXT2, HXT4, HXT7

GO term: pentose transmembrane transport
The process in which pentose is transported across a lipid bilayer, from one side of a membrane to the other. A pentose is any aldose with a chain of five carbon atoms in the molecule.
Identifier: GO:0015750
Parent terms: is a monosaccharide transmembrane transport
